dephosphorylation
Mus musculus, miEAA, miRPathDB GO Biological process mature

microRNAs (2):
- mmu-miR-291b-5p
- mmu-miR-291a-5p
